Phenotype: sensitive to potassium chloride (part 1 of 3)
Species: Schizosaccharomyces pombe
Database: PomBase single-locus phenotype annotations
Description: A phenotype observed in the vegetative growth phase of the life cycle in which cells show increased sensitivity to potassium chloride. Cells stop growing (and may die) at a concentration of potassium chloride that allows wild type cells to grow.
Identifier: FYPO:0001214
Synonyms: hypersensitive to potassium chloride; sensitive to KCl; sensitive to potassium chloride during vegetative growth
Parent terms: is a increased sensitivity to chemical during vegetative growth

Genes whose perturbation gives this phenotype (887):
- aal1 (ncRNA): aal1+ (wild_type, Overexpression, cell growth assay) PMID:34984977
- abo1: abo1delta (deletion, cell growth assay) PMID:37787768
- ace2 (DNA-binding transcription factor Ace2): ace2delta (deletion, cell growth assay) PMID:37787768
- acl1: acl1delta (deletion, cell growth assay) PMID:37787768
- acp2: acp2delta (deletion, cell growth assay) PMID:37787768
- ada2 (SAGA complex subunit Ada2): ada2delta (deletion, cell growth assay) PMID:37787768; ada2delta (deletion, cell growth assay) PMID:21642955
- ade10: ade10delta (deletion, cell growth assay) PMID:37787768
- ade3: ade3delta (deletion, cell growth assay) PMID:37787768
- ade4: ade4delta (deletion, cell growth assay) PMID:37787768
- ade7: ade7delta (deletion, cell growth assay) PMID:37787768
- ade8: ade8delta (deletion, cell growth assay) PMID:37787768
- adn3: adn3delta (deletion, cell growth assay) PMID:37787768
- ago1: ago1delta (deletion, cell growth assay) PMID:37787768
- aim21: aim21delta (deletion, cell growth assay) PMID:37787768
- aim22: aim22delta (deletion, cell growth assay) PMID:37787768
- ain1: ain1deltaCH1 (partial_amino_acid_deletion, Not assayed or wild type, cell growth assay) PMID:28338873; ain1-ABS2-1A (amino_acid_mutation, Not assayed or wild type, cell growth assay) PMID:28338873; ain1delta (deletion, cell growth assay) PMID:37787768; 5 more
- air1: air1delta (deletion, cell growth assay) PMID:37787768
- alg10 (dolichyl-phosphate-glucose--glycolipid alpha-glucosyltransferase Alg10): alg10delta (deletion, cell growth assay) PMID:37787768
- alg12: alg12delta (deletion, cell growth assay) PMID:37787768
- alg14: alg14delta (deletion, cell growth assay) PMID:37787768
- alg3: alg3delta (deletion, cell growth assay) PMID:37787768
- alg5 (dolichyl-phosphate beta-glucosyltransferase Alg5): alg5delta (deletion, cell growth assay) PMID:37787768
- alg8: alg8delta (deletion, cell growth assay) PMID:37787768
- alg9: alg9delta (deletion, cell growth assay) PMID:37787768
- alm1: alm1delta (deletion, cell growth assay) PMID:37787768
- alo1: alo1delta (deletion, cell growth assay) PMID:37787768
- alp14 (microtubule polymerase alp14): alp14delta (deletion, cell growth assay) PMID:37787768
- alp31: alp31delta (deletion, cell growth assay) PMID:37787768
- alp7: alp7delta (deletion, cell growth assay) PMID:37787768
- aly2: aly2delta (deletion, cell growth assay) PMID:37787768
- aly3: aly3delta (deletion, cell growth assay) PMID:37787768
- amk2: amk2delta (deletion, cell growth assay) PMID:37787768; amk2delta (deletion, cell growth assay) PMID:28515144
- ani1: ani1delta (deletion, cell growth assay) PMID:37787768
- ank1: ank1delta (deletion, cell growth assay) PMID:37787768
- apl2: apl2delta (deletion, cell growth assay) PMID:37787768
- apl3: apl3delta (deletion, cell growth assay) PMID:37787768
- apl4: apl4delta (deletion, cell growth assay) PMID:37787768
- apl5: apl5delta (deletion, cell growth assay) PMID:37787768
- apl6: apl6delta (deletion, cell growth assay) PMID:37787768
- apm1: apm1-1 (partial_amino_acid_deletion, Not assayed or wild type, cell growth assay) PMID:15047861; apm1delta (deletion, cell growth assay) PMID:34349749; apm1delta (deletion, cell growth assay) PMID:15047861
- apm3: apm3delta (deletion, cell growth assay) PMID:37787768; apm3delta (deletion, cell growth assay) PMID:34349749
- apm4: apm4delta (deletion, cell growth assay) PMID:37787768
- arb1: arb1delta (deletion, cell growth assay) PMID:37787768
- arb2 (argonaute binding protein 2): arb2delta (deletion, cell growth assay) PMID:37787768
- are2: are2delta (deletion, cell growth assay) PMID:37787768
- arg12: arg12delta (deletion, cell growth assay) PMID:37787768
- arg4 (arginine specific carbamoyl-phosphate synthase Arg4): arg4delta (deletion, cell growth assay) PMID:37787768
- arg5: arg5delta (deletion, cell growth assay) PMID:37787768
- arp42: arp42delta (deletion, cell growth assay) PMID:37787768
- arp5: arp5delta (deletion, cell growth assay) PMID:37787768
- arp6: arp6delta (deletion, cell growth assay) PMID:37787768
- arp8: arp8delta (deletion, cell growth assay) PMID:37787768
- art1: art1delta (deletion, cell growth assay) PMID:37787768; art1delta (deletion, cell growth assay) PMID:25552606
- arv1: arv1delta (deletion, cell growth assay) PMID:37787768
- asc1: asc1delta (deletion, cell growth assay) PMID:37787768
- ase1: ase1delta (deletion, cell growth assay) PMID:37787768
- ash2: ash2delta (deletion, cell growth assay) PMID:37787768
- ask1: ask1delta (deletion, cell growth assay) PMID:37787768; ask1delta (deletion, cell growth assay) PMID:16079915
- asp1: asp1delta (deletion, cell growth assay) PMID:37787768
- atb2: atb2delta (deletion, cell growth assay) PMID:37787768
- atf1 (Atf-CREB family transcription factor Atf1): atf1delta (deletion, cell growth assay) PMID:37787768
- atg1: atg1delta (deletion, cell growth assay) PMID:37787768
- atg24: atg24delta (deletion, cell growth assay) PMID:37787768
- atg43: atg43delta (deletion, cell growth assay) PMID:37787768
- atg44 (mitofissin Atg44): atg44delta (deletion, cell growth assay) PMID:37787768
- atp10: atp10delta (deletion, cell growth assay) PMID:37787768
- atp11: atp11delta (deletion, cell growth assay) PMID:37787768
- atp12: atp12delta (deletion, cell growth assay) PMID:37787768
- atp16: atp16delta (deletion, cell growth assay) PMID:37787768
- atp17: atp17delta (deletion, cell growth assay) PMID:37787768
- atp19: atp19delta (deletion, cell growth assay) PMID:37787768
- atp25: atp25delta (deletion, cell growth assay) PMID:37787768
- atp3: atp3delta (deletion, cell growth assay) PMID:37787768
- atp7: atp7delta (deletion, cell growth assay) PMID:37787768
- aut12: mon1delta (deletion, cell growth assay) PMID:37787768
- bbc1: bbc1delta (deletion, cell growth assay) PMID:37787768
- bch1: bch1delta (deletion, cell growth assay) PMID:37787768; bch1delta (deletion, cell growth assay) PMID:34349749
- bcs1 (iron-sulfur protein assembly ATPase): bcs1delta (deletion, cell growth assay) PMID:37787768
- bdc1: bdc1delta (deletion, cell growth assay) PMID:37787768
- bdf2: bdf2delta (deletion, cell growth assay) PMID:37787768
- bot1: bot1delta (deletion, cell growth assay) PMID:37787768
- brl2: brl2delta (deletion, cell growth assay) PMID:37787768
- bro1: bro1delta (deletion, cell growth assay) PMID:37787768
- bst1: bst1delta (deletion, cell growth assay) PMID:37787768
- btf3: btf3delta (deletion, cell growth assay) PMID:37787768
- bud23: bud23delta (deletion, cell growth assay) PMID:37787768
- but2: but2delta (deletion, cell growth assay) PMID:37787768
- byr3: byr3delta (deletion, cell growth assay) PMID:37787768
- caa1: caa1delta (deletion, cell growth assay) PMID:37787768
- caf1 (CCR4-NOT core DEDD family RNase subunit Caf1): caf1delta (deletion, cell growth assay) PMID:37787768
- cay1: cay1delta (deletion, cell growth assay) PMID:37787768
- cbh1: cbh1delta (deletion, cell growth assay) PMID:37787768
- cbp3: cbp3delta (deletion, cell growth assay) PMID:37787768
- cbs2: cbs2delta (deletion, cell growth assay) PMID:37787768; cbs2delta (deletion, cell growth assay) PMID:28515144
- ccc2: ccc2delta (deletion, cell growth assay) PMID:37787768
- cch1: cch1delta (deletion, cell growth assay) PMID:37787768; cch1delta (deletion, cell growth assay) PMID:34349749
- ccq1: ccq1delta (deletion, cell growth assay) PMID:37787768
- cdc73: cdc73delta (deletion, cell growth assay) PMID:37787768
- cdk11: cdk11delta (deletion, cell growth assay) PMID:15821139
- cds1: cds1delta (deletion, cell growth assay) PMID:15821139
- cdt2 (WD repeat protein Cdt2): cdt2delta (deletion, cell growth assay) PMID:37787768
- cek1: cek1delta (deletion, cell growth assay) PMID:15821139
- cfh1 (chitin synthase regulatory factor-like Chr3): cfh1delta (deletion, cell growth assay) PMID:37787768
- cfr1: cfr1delta (deletion, cell growth assay) PMID:37787768; cfr1delta (deletion, cell growth assay) PMID:34349749; cfr1delta (deletion, cell growth assay) PMID:27974503
- cgi121: cgi121delta (deletion, cell growth assay) PMID:37787768
- cgs2: cgs2delta (deletion, cell growth assay) PMID:37787768
- cho1 (phosphatidyl-N-dimethylethanolamine N-methyltransferase): cho1delta (deletion, cell growth assay) PMID:37787768
- cho2: cho2delta (deletion, cell growth assay) PMID:37787768
- chp1: chp1delta (deletion, cell growth assay) PMID:37787768
- chz1 (histone chaperone Chz1): chz1delta (deletion, cell growth assay) PMID:37787768
- cid12: cid12delta (deletion, cell growth assay) PMID:37787768
- cid14: cid14delta (deletion, cell growth assay) PMID:37787768
- cis4 (Golgi zinc importer, CDF family, Cis4): cis4delta (deletion, cell growth assay) PMID:37787768
- ckb1: ckb1delta (deletion, cell growth assay) PMID:37787768
- cki2: cki2delta (deletion, cell growth assay) PMID:37787768
- ckk2: ckk2delta (deletion, cell growth assay) PMID:37787768
- clg1: clg1delta (deletion, cell growth assay) PMID:34984977; clg1delta (deletion, cell growth assay) PMID:37787768
- clr4: clr4delta (deletion, cell growth assay) PMID:37787768
- clr5: clr5delta (deletion, cell growth assay) PMID:37787768
- cmr2: cmr2delta (deletion, cell growth assay) PMID:37787768
- cnp3: cnp3delta (deletion, cell growth assay) PMID:37787768
- coa2 (cytochrome C oxidase assembly factor Coa2): coa2delta (deletion, cell growth assay) PMID:37787768
- coa3: coa3delta (deletion, cell growth assay) PMID:37787768
- coa4: coa4delta (deletion, cell growth assay) PMID:37787768
- coq10: coq10delta (deletion, cell growth assay) PMID:37787768
- coq12: coq12delta (deletion, cell growth assay) PMID:37787768
- coq4: coq4delta (deletion, cell growth assay) PMID:37787768
- coq5: coq5delta (deletion, cell growth assay) PMID:37787768
- coq6: coq6delta (deletion, cell growth assay) PMID:37787768
- coq7: coq7delta (deletion, cell growth assay) PMID:37787768
- coq9: coq9delta (deletion, cell growth assay) PMID:37787768
- cox16: cox16delta (deletion, cell growth assay) PMID:37787768
- cox17: cox17delta (deletion, cell growth assay) PMID:37787768
- cox18: cox18delta (deletion, cell growth assay) PMID:37787768
- cox5: cox5delta (deletion, cell growth assay) PMID:37787768
- csc1: csc1delta (deletion, cell growth assay) PMID:37787768
- csc3 (WD repeat-containing protein): csc3delta (deletion, cell growth assay) PMID:37787768
- csc4 (protein Csc4): csc4delta (deletion, cell growth assay) PMID:37787768
- csi1: csi1delta (deletion, cell growth assay) PMID:37787768
- csk1: csk1delta (deletion, cell growth assay) PMID:15821139; csk1delta (deletion, cell growth assay) PMID:37787768
- csm1: csm1delta (deletion, cell growth assay) PMID:37787768
- csr102: csr102delta (deletion, cell growth assay) PMID:37787768
- css1: css1delta (deletion, cell growth assay) PMID:37787768
- ctr1: ctr1delta (deletion, cell growth assay) PMID:37787768
- ctr4: ctr4delta (deletion, cell growth assay) PMID:37787768
- ctr6 (Cu transporter Ctr6): ctr6delta (deletion, cell growth assay) PMID:37787768
- cuf1: cuf1delta (deletion, cell growth assay) PMID:37787768
- cul4: cul4delta (deletion, cell growth assay) PMID:37787768
- cwf12: cwf12delta (deletion, cell growth assay) PMID:37787768
- cwf14: cwf14delta (deletion, cell growth assay) PMID:37787768
- cwf19 (protein Cwf19): cwf19delta (deletion, cell growth assay) PMID:37787768
- cwf29: cwf29delta (deletion, cell growth assay) PMID:37787768
- cyb502: cyb502delta (deletion, cell growth assay) PMID:37787768
- cyc3: cyc3delta (deletion, cell growth assay) PMID:37787768
- cyp4: cyp4delta (deletion, cell growth assay) PMID:37787768
- cyp9: cyp9delta (deletion, cell growth assay) PMID:37787768
- cyr1 (adenylate cyclase): cyr1delta (deletion, cell growth assay) PMID:25552606; cyr1delta (deletion, cell growth assay) PMID:36112198; cyr1delta (deletion, cell growth assay) PMID:27756188; 1 more
- cys11: cys11delta (deletion, cell growth assay) PMID:37787768
- cys2: cys2delta (deletion, cell growth assay) PMID:37787768
- dad1: dad1delta (deletion, cell growth assay) PMID:16079915
- dad2: dad2delta (deletion, cell growth assay) PMID:34984977; dad2delta (deletion, cell viability assay) PMID:34984977; dad2delta (deletion, cell growth assay) PMID:37787768
- dad3: dad3delta (deletion, cell growth assay) PMID:37787768
- dam1: dam1delta (deletion, cell growth assay) PMID:16079915
- dbl2: dbl2delta (deletion, cell growth assay) PMID:37787768
- dbp7: dbp7delta (deletion, cell growth assay) PMID:37787768
- dbr1: dbr1delta (deletion, cell growth assay) PMID:37787768
- ddb1: ddb1delta (deletion, cell growth assay) PMID:37787768
- deg1: deg1delta (deletion, cell growth assay) PMID:37787768
- dep1: dep1delta (deletion, cell growth assay) PMID:37787768
- dhm1: dhm1delta (deletion, cell growth assay) PMID:37787768
- did2: did2delta (deletion, cell growth assay) PMID:37787768
- did4: did4delta (deletion, cell growth assay) PMID:37787768; did4delta (deletion, cell growth assay) PMID:29856841
- dip1: dip1delta (deletion, cell growth assay) PMID:37787768
- dml1: dml1delta (deletion, cell growth assay) PMID:37787768
- dnf2: dnf2delta (deletion, cell growth assay) PMID:37787768
- dnt1 (nucleolar protein Dnt1): dnt1delta (deletion, cell growth assay) PMID:37787768
- dop1: dop1delta (deletion, cell growth assay) PMID:37787768
- dot2 (ESCRT-II subunit protein Dot2): dot2delta (deletion, cell growth assay) PMID:37787768; dot2delta (deletion, cell growth assay) PMID:29856841
- dpe1: dpe1delta (deletion, cell viability assay) PMID:34984977
- dph2: dph2delta (deletion, cell growth assay) PMID:37787768
- dph4: dph4delta (deletion, cell growth assay) PMID:37787768
- dph7: dph7delta (deletion, cell growth assay) PMID:37787768
- dsk1: dsk1delta (deletion, cell growth assay) PMID:37787768
- duf89: duf89delta (deletion, cell viability assay) PMID:34984977
- duo1: duo1delta (deletion, cell growth assay) PMID:37787768; duo1delta (deletion, cell growth assay) PMID:16079915
- eaf7: eaf7delta (deletion, cell growth assay) PMID:37787768
- eca39: eca39delta (deletion, cell growth assay) PMID:37787768
- ecm33: ecm33delta (deletion, cell growth assay) PMID:37787768
- efr3 (protein efr3): efr3delta (deletion, cell growth assay) PMID:37787768
- egd2: egd2delta (deletion, cell growth assay) PMID:37787768
- elf1: elf1delta (deletion, cell growth assay) PMID:37787768
- elp1: elp1delta (deletion, cell viability assay) PMID:34984977
- elp2: elp2delta (deletion, cell growth assay) PMID:37787768
- elp3: elp3delta (deletion, cell viability assay) PMID:34984977; elp3delta (deletion, cell growth assay) PMID:37787768
- elp4: elp4delta (deletion, cell growth assay) PMID:37787768
- elp5: elp5delta (deletion, cell growth assay) PMID:37787768
- emc1: emc1delta (deletion, cell growth assay) PMID:37787768
- emc6: emc6delta (deletion, cell growth assay) PMID:37787768
- emc7: emc7delta (deletion, cell growth assay) PMID:37787768
- eme1: eme1delta (deletion, cell growth assay) PMID:37787768
- emi5: sdh5delta (deletion, cell growth assay) PMID:37787768
- emp46: emp43delta (deletion, cell growth assay) PMID:37787768; emp43delta (deletion, cell growth assay) PMID:41203586
- emr1: emr1delta (deletion, cell growth assay) PMID:37787768
- end3: end3delta (deletion, cell growth assay) PMID:37787768
- eng1: eng1delta (deletion, cell growth assay) PMID:37787768
- eno101: eno101delta (deletion, cell growth assay) PMID:37787768
- ent3: ent3delta (deletion, cell growth assay) PMID:37787768; ent3delta (deletion, cell growth assay) PMID:34349749
- ept1: ept1delta (deletion, cell growth assay) PMID:37787768
- erd2 (HDEL receptor): erd2delta (deletion, cell growth assay) PMID:37787768
- erf2: erf2delta (deletion, cell growth assay) PMID:37787768
- erg32: erg32delta (deletion, cell growth assay) PMID:37787768
- erg5: erg5delta (deletion, cell growth assay) PMID:37787768; erg5delta (deletion, cell growth assay) PMID:34349749
- erh1: erh1delta (deletion, cell growth assay) PMID:25552606
- erm1 (metallopeptidase 1): erm1delta (deletion, cell growth assay) PMID:37787768
- erp2: erp2delta (deletion, cell growth assay) PMID:37787768
- erv29: erv29delta (deletion, cell growth assay) PMID:37787768
- etr1: etr1delta (deletion, cell growth assay) PMID:37787768
- exo70: exo70delta (deletion, cell growth assay) PMID:37787768
- fab1: fab1delta (deletion, cell growth assay) PMID:37787768
- fbh1: fbh1delta (deletion, cell growth assay) PMID:37787768
- fep1: fep1delta (deletion, cell growth assay) PMID:37787768
- fft3: fft3delta (deletion, cell growth assay) PMID:37787768; fft3delta (deletion, cell growth assay) PMID:28218250
- fic1: fic1delta (deletion, cell growth assay) PMID:37787768
- fim1: fim1delta (deletion, cell growth assay) PMID:37787768
- fio1: fio1delta (deletion, cell growth assay) PMID:37787768
- fkh2: fkh2delta (deletion, cell growth assay) PMID:37787768
- flx1 (FAD transporter): flx1delta (deletion, cell growth assay) PMID:37787768
- fmp40: sel0delta (deletion, cell viability assay) PMID:34984977
- for3: for3delta (deletion, cell growth assay) PMID:37787768
- frg1 (FRG1 family mRNA-processing protein): frg1delta (deletion, cell growth assay) PMID:37787768
- fsv1: fsv1delta (deletion, cell growth assay) PMID:37787768; fsv1delta (deletion, cell growth assay) PMID:33788833; stx8deltaSN (partial_amino_acid_deletion, Not assayed or wild type, cell growth assay) PMID:33788833
- ftp105: hid1delta (deletion, cell viability assay) PMID:34984977
- fzo1: fzo1delta (deletion, cell growth assay) PMID:37787768
- gad8: gad8delta (deletion, cell growth assay) PMID:15821139; gad8-S527A,S546A (amino_acid_mutation, Not assayed or wild type, cell growth assay) PMID:33137119
- gar2: gar2delta (deletion, cell growth assay) PMID:37787768
- gbs1: gbs1delta (deletion, cell growth assay) PMID:37787768
- gcn2: gcn2delta (deletion, cell growth assay) PMID:15821139
- gcn5: gcn5delta (deletion, cell growth assay) PMID:37787768; gcn5delta (deletion, cell growth assay) PMID:21642955
- gcs1: gcs1delta (deletion, cell growth assay) PMID:37787768
- gga21 (adaptin family protein): gga21delta (deletion, cell growth assay) PMID:34349749
- gga22: gga22delta (deletion, cell growth assay) PMID:34349749
- ght5: ght5delta (deletion, cell growth assay) PMID:37787768
- ght8: ght8delta (deletion, cell growth assay) PMID:37787768
- gid10: gid10delta (deletion, cell growth assay) PMID:37787768
- git1: git1delta (deletion, cell growth assay) PMID:37787768
- git11: git11delta (deletion, cell growth assay) PMID:37787768
- git3: git3delta (deletion, cell growth assay) PMID:34984977; git3delta (deletion, cell viability assay) PMID:34984977; git3delta (deletion, cell growth assay) PMID:37787768; 2 more
- git5: git5delta (deletion, cell growth assay) PMID:37787768
- gmh4 (alpha-1,2-galactosyltransferase Gmh4): gmh4delta (deletion, cell growth assay) PMID:37787768
- gmh5: gmh5delta (deletion, cell growth assay) PMID:37787768
- gon7: gon7delta (deletion, cell growth assay) PMID:37787768
- gos1: gos1delta (deletion, cell growth assay) PMID:37787768
- gpa2: gpa2delta (deletion, cell growth assay) PMID:37787768
- gpd1: gpd1delta (deletion, cell growth assay) PMID:34984977; gpd1delta (deletion, cell viability assay) PMID:34984977; gpd1delta (deletion, cell growth assay) PMID:37787768; 1 more
- grn1 (GTPase Grn1): grn1delta (deletion, cell growth assay) PMID:37787768
- grx3: grx3delta (deletion, cell growth assay) PMID:37787768
- grx5: grx5delta (deletion, cell growth assay) PMID:37787768
- gsf1 (protein gsf1): gsf1delta (deletion, cell growth assay) PMID:23311928
- gsk3: gsk3delta (deletion, cell growth assay) PMID:34984977; gsk3delta (deletion, cell growth assay) PMID:15821139; gsk3delta (deletion, cell growth assay) PMID:37787768
- gto1: gto1delta (deletion, cell growth assay) PMID:37787768
- gtr1: gtr1delta (deletion, cell growth assay) PMID:37787768
- gyp1: gyp1delta (deletion, cell growth assay) PMID:37787768
- gyp3: gyp3delta (deletion, cell growth assay) PMID:34984977; gyp3delta (deletion, cell growth assay) PMID:37787768
- hac1: hac1delta (deletion, cell growth assay) PMID:37787768
- hal3: hal3delta (deletion, cell growth assay) PMID:37787768
- hal4: hal4delta (deletion, cell growth assay) PMID:37787768
- hfi1: hfi1delta (deletion, cell growth assay) PMID:21642955
- hhp1 (serine/threonine protein kinase (CK1 family) Hhp1): hhp1delta (deletion, cell growth assay) PMID:15821139
- hhp2: hhp2delta (deletion, cell growth assay) PMID:15821139; hhp2delta (deletion, cell growth assay) PMID:37787768
- hht1: hht1delta (deletion, cell growth assay) PMID:37787768
- hip3: hip3delta (deletion, cell growth assay) PMID:37787768
- hip4: hip4delta (deletion, cell growth assay) PMID:37787768
- his2: his2delta (deletion, cell growth assay) PMID:37787768
- his5: his5delta (deletion, cell growth assay) PMID:37787768
- his6: his6delta (deletion, cell growth assay) PMID:37787768
- hit1: hit1delta (deletion, cell growth assay) PMID:37787768
- hmt2: hmt2delta (deletion, cell growth assay) PMID:37787768
- hob3: hob3delta (deletion, cell growth assay) PMID:37787768
- hom6: hom6delta (deletion, cell growth assay) PMID:37787768
- hos2: hos2delta (deletion, cell growth assay) PMID:37787768
- hri2: hri2delta (deletion, cell growth assay) PMID:15821139
- hrr1: hrr1delta (deletion, cell growth assay) PMID:37787768
- hse1: hse1delta (deletion, cell growth assay) PMID:37787768
- hsp3101: hsp3101delta (deletion, cell growth assay) PMID:37787768
- hsp3103: hsp3103delta (deletion, cell growth assay) PMID:34984977
- hus5: hus5delta (deletion, cell growth assay) PMID:37787768
- hut1: hut1delta (deletion, cell growth assay) PMID:37787768
- idh1: idh1delta (deletion, cell growth assay) PMID:37787768
- ies6: ies6delta (deletion, cell growth assay) PMID:37787768
- ifh1 (TOR signaling pathway transcriptional corepressor Ifh1): crf1delta (deletion, cell growth assay) PMID:37787768
- ilv1: ilv1delta (deletion, cell growth assay) PMID:37787768
- ilv3: ilv3delta (deletion, cell growth assay) PMID:37787768
- ilv5: ilv5delta (deletion, cell growth assay) PMID:37787768
- imp1: imp1delta (deletion, cell growth assay) PMID:37787768
- imp2: imp2-c3 (nucleotide_mutation, Not assayed or wild type, cell growth assay) PMID:41203586; imp2delta (deletion, cell growth assay) PMID:37787768
- imt3: imt3delta (deletion, cell growth assay) PMID:37787768
- int6: int6delta (deletion, cell growth assay) PMID:37787768
- irc6: irc6delta (deletion, cell growth assay) PMID:37787768
- ire1 (serine/threonine protein kinase Ppk4): ire1delta (deletion, cell growth assay) PMID:15821139
- isu1: isu1delta (deletion, cell growth assay) PMID:37787768
- ivn1: ivn1delta (deletion, cell growth assay) PMID:37787768
- jac1: jac1delta (deletion, cell growth assay) PMID:37787768
